Organism: Homo sapiens
Source: Enrichr library Elsevier Pathway Collection
Set type: genes taking part in a curated pathway
Resource: http://www.transgene.ru/disease-pathways/

Genes (19):
- HLA-C (major histocompatibility complex, class I, C)
- TNF (tumor necrosis factor)
- IL10 (interleukin 10)
- IL23A (interleukin 23 subunit alpha)
- VEGFA (vascular endothelial growth factor A)
- PSORS1C1 (psoriasis susceptibility 1 candidate 1)
- TRAF3IP2 (TRAF3 interacting protein 2)
- VDR (vitamin D receptor)
- IL12B (interleukin 12B)
- IL23R (interleukin 23 receptor)
- MICA (MHC class I polypeptide-related sequence A)
- IL13 (interleukin 13)
- LCE3B (late cornified envelope 3B)
- ACE (angiotensin I converting enzyme)
- APOE (apolipoprotein E)
- IL4 (interleukin 4)
- CDSN (corneodesmosin)
- LCE3C (late cornified envelope 3C)
- MMP2 (matrix metallopeptidase 2)

Gene set: Genes with Mutations Associated with Psoriasis
